Organism: Homo sapiens
Source: Harmonizome dataset GO Biological Process Annotations 2025
Set type: biological process
Association: gene-biological process associations from curated gene annotations
Measurement: association by literature curation

Genes (11):
CAMSAP3, CDC42, EZR, MSN, MYO9A, NHERF1, OPHN1, RAP2A, RHOA, SH3BP1, SYNE4

Gene set: establishment of epithelial cell apical/basal polarity
The specification and formation of the apicobasal polarity of an epithelial cell. (Gene Ontology, GO_0045198)
Link: http://amigo.geneontology.org/amigo/term/GO:0045198
